Organism: Homo sapiens
Source: Enrichr library Rummagene signatures
Set type: gene sets mined from supplementary tables of open-access papers
Resource: https://rummagene.com/

Labelled up (44):
- COQ4 (coenzyme Q4)
- SLC43A3 (solute carrier family 43 member 3)
- PENK (proenkephalin)
- VGF (VGF nerve growth factor inducible)
- BRINP1 (BMP/retinoic acid inducible neural specific 1)
- RASL11B (RAS like family 11 member B)
- LGI2 (leucine rich repeat LGI family member 2)
- EFNA5 (ephrin A5)
- TENM3 (teneurin transmembrane protein 3)
- IGSF10 (immunoglobulin superfamily member 10)
- ABCC8 (ATP binding cassette subfamily C member 8)
- SCN4B (sodium voltage-gated channel beta subunit 4)
- REC8 (REC8 meiotic cohesin complex component)
- CBLN4 (cerebellin 4 precursor)
- SH3RF2 (SH3 domain containing ring finger 2)
- TMEM215 (transmembrane protein 215)
- SCN1A (sodium voltage-gated channel alpha subunit 1)
- PVALB (parvalbumin)
- SLC24A2 (solute carrier family 24 member 2)
- SEMA7A (semaphorin 7A (JohnMiltonHagen blood group))
- SLC17A6 (solute carrier family 17 member 6)
- KCNAB3 (potassium voltage-gated channel subfamily A regulatory beta subunit 3)
- VAMP1 (vesicle associated membrane protein 1)
- SCN1B (sodium voltage-gated channel beta subunit 1)
- FMN1 (formin 1)
- TAFA2 (TAFA chemokine like family member 2)
- MYOM3 (myomesin 3)
- KCNF1 (potassium voltage-gated channel modifier subfamily F member 1)
- KCNH8 (potassium voltage-gated channel subfamily H member 8)
- BMPER (BMP binding endothelial regulator)
- SPTSSB (serine palmitoyltransferase small subunit B)
- NPAS4 (neuronal PAS domain protein 4)
- SYT2 (synaptotagmin 2)
- MLIP (muscular LMNA interacting protein)
- TENM2 (teneurin transmembrane protein 2)
- GRIN2A (glutamate ionotropic receptor NMDA type subunit 2A)
- SEL1L3 (SEL1L family member 3)
- SEMA3E (semaphorin 3E)
- DKK2 (dickkopf Wnt signaling pathway inhibitor 2)
- DKK1 (dickkopf Wnt signaling pathway inhibitor 1)
- ECRG4 (ECRG4 augurin precursor)
- SYT6 (synaptotagmin 6)
- B3GLCT (beta 3-glucosyltransferase)
- PNLDC1 (PARN like ribonuclease domain containing exonuclease 1)

Gene list: PMC8860811-10519 2021 10097 MOESM1 ESM.xlsx-Supplementary Table3 Up downDEG-Unnamed 1
Study: PMC8860811
